# negative regulation of T-helper 1 cell differentiation

Organism: Rattus norvegicus
Source: Gene Ontology annotations
Aspect: biological process
Evidence codes: IEA electronic annotation; ISO sequence orthology; ISS sequence or structural similarity

Any process that stops, prevents, or reduces the frequency, rate or extent of T-helper 1 cell differentiation.

Genes annotated directly (4):
- Ascl2 (achaete-scute family bHLH transcription factor 2): involved in, IEA; ISO
- Il4r (interleukin 4 receptor): acts upstream of or within, ISO
- Jak3 (Janus kinase 3): involved in, ISS; ISO
- Tnfsf4 (TNF superfamily member 4): involved in, IEA; ISO

Identifier: GO:0045626
Synonyms: down regulation of T-helper 1 cell differentiation; down-regulation of T-helper 1 cell differentiation; downregulation of T-helper 1 cell differentiation
Parent terms: is a negative regulation of immune effector process; is a negative regulation of T-helper 1 type immune response; is a negative regulation of T-helper cell differentiation; is a regulation of T-helper 1 cell differentiation
Regulates: negatively regulates T-helper 1 cell differentiation
